# oxidoreductase activity, acting on the CH-OH group of donors, NAD or NADP as acceptor (GO:0016616)

Organism: Homo sapiens
Source: miEAA, GO Annotations indirect mature

microRNAs (312):
hsa-let-7a-5p, hsa-let-7b-5p, hsa-let-7c-5p, hsa-let-7d-5p, hsa-let-7e-5p, hsa-let-7f-5p, hsa-let-7g-5p, hsa-let-7i-5p, hsa-miR-1-3p, hsa-miR-103b, hsa-miR-106a-5p, hsa-miR-1180-5p, hsa-miR-1238-3p, hsa-miR-124-3p, hsa-miR-1247-3p, hsa-miR-1249-5p, hsa-miR-1250-3p, hsa-miR-1261, hsa-miR-1273h-5p, hsa-miR-128-3p, hsa-miR-129-5p, hsa-miR-130a-3p, hsa-miR-130b-3p, hsa-miR-1321, hsa-miR-1323,
hsa-miR-133a-3p, hsa-miR-140-3p, hsa-miR-143-5p, hsa-miR-149-3p, hsa-miR-153-5p, hsa-miR-155-5p, hsa-miR-1827, hsa-miR-183-5p, hsa-miR-186-5p, hsa-miR-18a-5p, hsa-miR-18b-5p, hsa-miR-1909-5p, hsa-miR-190a-3p, hsa-miR-1910-3p, hsa-miR-193b-3p, hsa-miR-193b-5p, hsa-miR-194-5p, hsa-miR-196a-5p, hsa-miR-197-3p, hsa-miR-19b-3p, hsa-miR-202-3p, hsa-miR-202-5p, hsa-miR-203b-3p, hsa-miR-203b-5p, hsa-miR-2053,
hsa-miR-21-3p, hsa-miR-21-5p, hsa-miR-2115-3p, hsa-miR-214-5p, hsa-miR-216a-3p, hsa-miR-218-5p, hsa-miR-219a-5p, hsa-miR-221-3p, hsa-miR-24-3p, hsa-miR-26b-5p, hsa-miR-29b-1-5p, hsa-miR-301a-3p, hsa-miR-301b-3p, hsa-miR-3064-3p, hsa-miR-30b-3p, hsa-miR-3124-3p, hsa-miR-3128, hsa-miR-3161, hsa-miR-3165, hsa-miR-3170, hsa-miR-3174, hsa-miR-3187-3p, hsa-miR-3192-5p, hsa-miR-32-3p, hsa-miR-32-5p,
hsa-miR-323a-3p, hsa-miR-335-5p, hsa-miR-337-3p, hsa-miR-34a-5p, hsa-miR-34c-5p, hsa-miR-3606-5p, hsa-miR-361-5p, hsa-miR-3612, hsa-miR-3658, hsa-miR-3662, hsa-miR-3663-5p, hsa-miR-3666, hsa-miR-3681-3p, hsa-miR-3682-5p, hsa-miR-3689a-3p, hsa-miR-3689b-3p, hsa-miR-3689c, hsa-miR-3689d, hsa-miR-375-3p, hsa-miR-376b-5p, hsa-miR-376c-5p, hsa-miR-377-5p, hsa-miR-378a-3p, hsa-miR-378b, hsa-miR-378c,
hsa-miR-378d, hsa-miR-378e, hsa-miR-378f, hsa-miR-378h, hsa-miR-378i, hsa-miR-383-3p, hsa-miR-3914, hsa-miR-3922-5p, hsa-miR-3927-3p, hsa-miR-3940-5p, hsa-miR-3973, hsa-miR-411-5p, hsa-miR-422a, hsa-miR-4263, hsa-miR-4281, hsa-miR-4283, hsa-miR-4284, hsa-miR-4289, hsa-miR-4295, hsa-miR-4318, hsa-miR-4327, hsa-miR-4328, hsa-miR-4435, hsa-miR-4437, hsa-miR-4445-5p,
hsa-miR-4458, hsa-miR-4477b, hsa-miR-4484, hsa-miR-449a, hsa-miR-449b-5p, hsa-miR-4500, hsa-miR-4505, hsa-miR-4507, hsa-miR-4510, hsa-miR-4537, hsa-miR-454-3p, hsa-miR-455-3p, hsa-miR-4633-3p, hsa-miR-4638-3p, hsa-miR-4649-3p, hsa-miR-4650-3p, hsa-miR-4676-5p, hsa-miR-4691-3p, hsa-miR-4701-5p, hsa-miR-4715-3p, hsa-miR-4716-5p, hsa-miR-4720-5p, hsa-miR-4722-5p, hsa-miR-4728-5p, hsa-miR-4729,
hsa-miR-4735-3p, hsa-miR-4735-5p, hsa-miR-4738-3p, hsa-miR-4739, hsa-miR-4742-3p, hsa-miR-4756-3p, hsa-miR-4756-5p, hsa-miR-4768-3p, hsa-miR-4773, hsa-miR-4775, hsa-miR-4776-3p, hsa-miR-4779, hsa-miR-4781-3p, hsa-miR-4782-3p, hsa-miR-4799-3p, hsa-miR-4799-5p, hsa-miR-484, hsa-miR-486-5p, hsa-miR-492, hsa-miR-500a-5p, hsa-miR-501-5p, hsa-miR-508-3p, hsa-miR-5089-3p, hsa-miR-510-3p, hsa-miR-514a-5p,
hsa-miR-5186, hsa-miR-519a-3p, hsa-miR-519b-3p, hsa-miR-519c-3p, hsa-miR-532-3p, hsa-miR-542-3p, hsa-miR-548a-5p, hsa-miR-548ab, hsa-miR-548ad-5p, hsa-miR-548ae-5p, hsa-miR-548ak, hsa-miR-548am-5p, hsa-miR-548an, hsa-miR-548ap-5p, hsa-miR-548aq-5p, hsa-miR-548ar-5p, hsa-miR-548as-5p, hsa-miR-548au-3p, hsa-miR-548au-5p, hsa-miR-548ay-5p, hsa-miR-548b-5p, hsa-miR-548bb-5p, hsa-miR-548c-5p, hsa-miR-548d-5p, hsa-miR-548h-5p,
hsa-miR-548i, hsa-miR-548j-5p, hsa-miR-548o-3p, hsa-miR-548o-5p, hsa-miR-548s, hsa-miR-548w, hsa-miR-548y, hsa-miR-5579-3p, hsa-miR-5588-5p, hsa-miR-5589-5p, hsa-miR-559, hsa-miR-561-5p, hsa-miR-5693, hsa-miR-5694, hsa-miR-5696, hsa-miR-574-5p, hsa-miR-575, hsa-miR-576-5p, hsa-miR-5787, hsa-miR-587, hsa-miR-588, hsa-miR-590-3p, hsa-miR-590-5p, hsa-miR-591, hsa-miR-599,
hsa-miR-606, hsa-miR-6077, hsa-miR-6085, hsa-miR-6086, hsa-miR-6127, hsa-miR-6129, hsa-miR-6130, hsa-miR-6131, hsa-miR-6133, hsa-miR-6134, hsa-miR-618, hsa-miR-6499-3p, hsa-miR-650, hsa-miR-6500-5p, hsa-miR-6509-5p, hsa-miR-651-3p, hsa-miR-6511a-5p, hsa-miR-6514-3p, hsa-miR-6516-5p, hsa-miR-653-5p, hsa-miR-662, hsa-miR-664a-3p, hsa-miR-665, hsa-miR-670-3p, hsa-miR-6718-5p,
hsa-miR-6731-5p, hsa-miR-6741-5p, hsa-miR-6742-5p, hsa-miR-6746-5p, hsa-miR-6749-3p, hsa-miR-6757-3p, hsa-miR-6758-3p, hsa-miR-6760-5p, hsa-miR-6766-3p, hsa-miR-6768-3p, hsa-miR-6776-5p, hsa-miR-6779-5p, hsa-miR-6780a-5p, hsa-miR-6785-5p, hsa-miR-6790-3p, hsa-miR-6793-5p, hsa-miR-6797-5p, hsa-miR-6799-5p, hsa-miR-6808-5p, hsa-miR-6811-3p, hsa-miR-6813-5p, hsa-miR-6818-5p, hsa-miR-6821-3p, hsa-miR-6831-5p, hsa-miR-6840-3p,
hsa-miR-6847-3p, hsa-miR-6851-5p, hsa-miR-6855-5p, hsa-miR-6867-5p, hsa-miR-6868-5p, hsa-miR-6873-5p, hsa-miR-6874-5p, hsa-miR-6880-5p, hsa-miR-6882-5p, hsa-miR-6883-5p, hsa-miR-6884-3p, hsa-miR-6893-5p, hsa-miR-6894-5p, hsa-miR-7106-5p, hsa-miR-7114-3p, hsa-miR-7158-3p, hsa-miR-759, hsa-miR-760, hsa-miR-766-5p, hsa-miR-7705, hsa-miR-7856-5p, hsa-miR-7977, hsa-miR-802, hsa-miR-8085, hsa-miR-8485,
hsa-miR-873-5p, hsa-miR-875-5p, hsa-miR-877-3p, hsa-miR-888-3p, hsa-miR-921, hsa-miR-92a-2-5p, hsa-miR-92a-3p, hsa-miR-92b-3p, hsa-miR-93-3p, hsa-miR-940, hsa-miR-95-5p, hsa-miR-98-5p
